Phenotype: Talipes cavus equinovarus
Species: Homo sapiens
Database: Human Phenotype Ontology gene annotations
Identifier: HP:0004696
Parent terms: is a Talipes equinovarus

Genes with this phenotype in their diseases (5):
- COQ8A (coenzyme Q8A): Autosomal recessive ataxia due to ubiquinone deficiency (ORPHA:139485, frequent)
- COX18 (cytochrome c oxidase assembly factor COX18): Charcot-Marie-tooth disease axonal type 2MM (OMIM:621488, 1/1)
- MYH7 (myosin heavy chain 7): Laing distal myopathy (ORPHA:59135, frequent)
- NDRG1 (N-myc downstream regulated 1): Charcot-Marie-Tooth disease type 4D (OMIM:601455)
- TAF1 (TATA-box binding protein associated factor 1): intellectual developmental disorder, X-linked, syndromic 33 (OMIM:300966, 3/9)
